182 min post first-cleavage Ce
Caenorhabditis elegans, WormBase development annotations

The time period encompassing the 182nd minute post first cleavage at 20 Centigrade with respect to Sulston's lineage tree.

Identifier: WBls:0000293
Parent terms: is a occurrent; is a C. elegans life stage occurring during gastrulation; part of gastrulating embryo Ce

Genes expressed at this stage: WBPaper00040986 (107):
madf-10, nhr-57, pgp-3, attf-4, mab-5, eef-1A.1, nhr-68, lin-1, elt-1, tlp-1, gadr-1, vab-7, B0310.2, die-1, hnd-1, ceh-36, tbx-11, T22C8.3, dpl-1, saeg-2, skr-8, cep-1, mel-28, dhhc-10, nob-1,
sup-37, dsl-1, ceh-16, sea-1, egl-27, lin-39, his-72, hlh-3, nhr-25, nhr-79, hlh-1, pal-1, tbx-38, alr-1, lsy-27, F16B12.6, tps-2, mir-57, ZK185.1, mml-1, ceh-41, lin-32, mep-1, pha-4, irx-1,
eor-1, ceh-27, ref-2, pax-3, C25D7.10, hsp-3, lin-26, sdc-2, lir-2, sma-9, nhr-69, ceh-6, nhr-2, hlh-26, lin-13, R144.3, myrf-2, end-1, nfyb-1, tbx-8, pbrm-1, F21D5.9, tbx-9, moe-3, swsn-7,
zip-9, C50F7.5, attf-2, cdc-5L, ceh-21, rbm-26, hmg-1.2, elt-2, ref-1, hlh-16, pes-1, unc-130, hmg-11, nhr-171, sdz-38, nhr-49, fkh-4, nhr-23, glp-1, cwn-1, pgp-2, isw-1, pros-1, dpy-31, tbx-35,
elt-6, egl-5, cnd-1, ceh-43, lin-11, aptf-4, sdz-28
